Organism: Schizosaccharomyces pombe
Source: PomBase single-locus phenotype annotations

Genes whose perturbation gives this phenotype (3):
- psm3 (cohesin subunit Psm3): psm3-K105R,K106R (amino_acid_mutation, Not assayed or wild type, Western blot assay) PMID:21300781; psm3-K106R (amino_acid_mutation, Not assayed or wild type, Western blot assay) PMID:21300781
- eso1 (mitotic cohesin N-acetyltransferase/DNA polymerase eta Eso1 fusion protein): eso1-G799D (amino_acid_mutation, Not assayed or wild type, Western blot assay) PMID:21300781; eso1-G799D (amino_acid_mutation, Not assayed or wild type, Western blot assay) PMID:21979813
- naa25 (NatB N-acetyltransferase complex regulatory subunit Naa25): naa25delta (deletion, Other) PMID:20807799

Phenotype: abolished protein acetylation during vegetative growth
A cellular process phenotype observed in the vegetative growth phase of the life cycle in which the acetylation of one or more specific proteins, or of specific protein sites, does not occur.
Identifier: FYPO:0002393
Synonyms: protein acetylation abolished during vegetative growth; protein acetylation absent during vegetative growth
Parent terms: is a abolished protein modification during vegetative growth; is a abnormal protein acetylation during vegetative growth
